GO term: DNA-binding transcription factor binding
Species: Mus musculus
Database: Gene Ontology annotations
Description: Binding to a DNA-binding transcription factor, a protein that interacts with a specific DNA sequence (sometimes referred to as a motif) within the regulatory region of a gene to modulate transcription.
Identifier: GO:0140297
Parent terms: is a transcription factor binding
Child terms with annotated genes: cAMP response element binding protein binding (10); bHLH transcription factor binding (39); RNA polymerase II-specific DNA-binding transcription factor binding (385)
Aspect: molecular function
Further genes annotated only to more specific terms: 346
Evidence codes: IBA biological aspect of ancestor; IDA direct assay; IEA electronic annotation; IPI physical interaction; ISO sequence orthology; ISS sequence or structural similarity; TAS traceable author statement

Genes annotated directly (65):
- Ascl5 (achaete-scute family bHLH transcription factor 5): enables, IPI with Tcf3 PMID:30426815
- Atoh8 (atonal bHLH transcription factor 8): enables, IPI with Neurod1 PMID:18560595
- Cbx3 (chromobox 3): enables, IPI with Tbx2 (occurs in lung mesenchyme) PMID:33795231
- Cbx5 (chromobox 5): enables, IPI with Hdac9 PMID:12242305
- Cdkn2a (cyclin dependent kinase inhibitor 2A): enables, IPI with Ttf1 PMID:20513429
- Cebpa (CCAAT/enhancer binding protein alpha): enables, IPI with Srebf1 PMID:17290224; ISO; IEA
- Cebpg (CCAAT/enhancer binding protein gamma): enables, IEA; ISO; ISS PMID:7665092
- Chd4 (chromodomain helicase DNA binding protein 4): enables, IPI with Tbx2 (occurs in lung mesenchyme) PMID:33795231; IEA
- Cry1 (cryptochrome circadian regulator 1): enables, IPI with Clock PMID:21613214; IPI with Bmal1 PMID:21613214
- Ctbp1 (C-terminal binding protein 1): enables, IBA; IEA; ISO
- Ctbp2 (C-terminal binding protein 2): enables, IBA
- Ctnnb1 (catenin beta 1): enables, IPI with UniProtKB:P10071 PMID:17331723; IPI with Klf4 (occurs in nucleus; occurs in embryonic stem cell) PMID:22723415; IEA; ISO
- Dhrs7b (dehydrogenase/reductase 7B): enables, IPI with Prdm16 PMID:28930673
- Dhx33 (DEAH-box helicase 33): enables, IPI with UniProtKB:P17480 PMID:21930779
- Ep300 (E1A binding protein p300): enables, IPI with Cebpb PMID:18486321; ISO; IEA
- Ets1 (Ets proto-oncogene 1, transcription factor): enables, IPI with UniProtKB:Q01196-1 PMID:9199349; IPI with UniProtKB:Q01196-11 PMID:9199349
- Gmnn (geminin): enables, IPI with Tfap4 PMID:16924111
- Hdac1 (histone deacetylase 1): enables, TAS PMID:12711221; IPI with Cebpb PMID:18486321; IPI with Tbx2 (occurs in lung mesenchyme) PMID:33795231; ISO; 1 more
- Hdac11 (histone deacetylase 11): enables, TAS PMID:12711221; IEA
- Hdac2 (histone deacetylase 2): enables, TAS PMID:12711221; IPI with Tbx2 (occurs in lung mesenchyme) PMID:33795231; ISO; IEA
- Hdac3 (histone deacetylase 3): enables, TAS PMID:12711221
- Hdac4 (histone deacetylase 4): enables, IPI with UniProtKB:Q02078 PMID:10748098; ISO
- Hdac5 (histone deacetylase 5): enables, IPI with UniProtKB:Q02078 PMID:10748098; TAS PMID:12711221; ISO
- Hdac7 (histone deacetylase 7): enables, TAS PMID:12711221; IEA; ISO
- Hdac8 (histone deacetylase 8): enables, TAS PMID:12711221
- Hdac9 (histone deacetylase 9): enables, IPI with Cbx5 PMID:12242305; TAS PMID:12711221; ISO
- Hmgb2 (high mobility group box 2): enables, IPI with Tbx2 (occurs in lung mesenchyme) PMID:33795231
- Kat2a (K(lysine) acetyltransferase 2A): enables, IPI with Cebpb PMID:17301242; ISO
- Kdm1a (lysine (K)-specific demethylase 1A): enables, IPI with Mef2d PMID:20833138; IEA; ISO
- Klf1 (Kruppel-like transcription factor 1 (erythroid)): enables, IPI with UniProtKB:Q16594 PMID:19251649
- Kpna2 (karyopherin subunit alpha 2): enables, IPI with UniProtKB:P06400 PMID:12695505
- Ldb1 (LIM domain binding 1): enables, IPI with Lhx3 PMID:18539116; IEA; ISO
- Lmo4 (LIM domain only 4): enables, IPI with Grhl3 PMID:16949565; IPI with Lhx3 PMID:18539116
- Mdfi (MyoD family inhibitor): enables, IPI with UniProtKB:P70062 PMID:11238923; IPI with UniProtKB:Q9UJU2 PMID:12192039
- Mef2a (myocyte enhancer factor 2A): enables, IPI with Smad2 (occurs in skeletal muscle myoblast) PMID:11160896; IEA; ISO
- Mta2 (metastasis-associated gene family, member 2): enables, IEA
- Nfatc1 (nuclear factor of activated T cells, cytoplasmic, calcineurin dependent 1): enables, IPI with UniProtKB:Q92908 PMID:11889139
- Nkx3-1 (NK3 homeobox 1): enables, IPI with UniProtKB:P11831 PMID:18296735; IEA; ISO
- Nlrp3 (NLR family, pyrin domain containing 3): enables, IDA PMID:26098997; IBA
- Pbx1 (pre B cell leukemia homeobox 1): enables, IPI with Tbx2 (occurs in lung mesenchyme) PMID:33795231; ISO
- Per1 (period circadian clock 1): enables, IPI with Clock PMID:24154698; IPI with Bmal1 PMID:24154698
- Per2 (period circadian clock 2): enables, IPI with Cry1 PMID:20159955; IPI with Bmal1 PMID:20159955; IPI with Clock PMID:21613214; IPI with Bmal1 PMID:21613214
- Pias1 (protein inhibitor of activated STAT 1): enables, IPI with Cebpb PMID:24061474
- Pou5f1 (POU domain, class 5, transcription factor 1): enables, IPI with UniProtKB:P70062 PMID:17541407; IPI with UniProtKB:P87377 PMID:17541407; IPI with Sox2 PMID:21076177
- Psip1 (PC4 and SFRS1 interacting protein 1): enables, ISO; ISS
- Pura (purine rich element binding protein A): enables, IPI with Purb PMID:10318844; IPI with E2f1 PMID:10597240; IEA
- Purb (purine rich element binding protein B): enables, IPI with Pura PMID:10318844; IEA
- Rb1 (RB transcriptional corepressor 1): enables, IPI with Hbp1 PMID:9178770; IEA; ISO
- Rps6ka1 (ribosomal protein S6 kinase A1): enables, IPI with Cebpb PMID:10635333
- Runx1 (runt related transcription factor 1): enables, IPI with Lef1 (has input Lef1) PMID:12551949; IPI with Spi1 PMID:29924977; ISO
- Runx2 (runt related transcription factor 2): enables, IPI with Lef1 (has input Lef1) PMID:12551949; ISO
- Satb1 (special AT-rich sequence binding protein 1): enables, IPI with Spi1 PMID:29924977
- Ski (ski proto-oncogene): enables, ISS; ISO; IEA
- Smad2 (SMAD family member 2): enables, IPI with Foxh1 PMID:9702197; IEA; ISO
- Sox2 (SRY (sex determining region Y)-box 2): enables, IPI with Pou5f1 PMID:21076177
- Sox8 (SRY (sex determining region Y)-box 8): enables, IPI with UniProtKB:F1LMV3 PMID:16582099; IPI with UniProtKB:P05554 PMID:16582099; IPI with UniProtKB:P08047 PMID:16582099; IPI with UniProtKB:P17325 PMID:16582099; 6 more
- Spi1 (Spi-1 proto-oncogene): enables, IPI with UniProtKB:Q03347 PMID:29924977; IPI with Satb1 PMID:29924977; IEA; ISO
- Sri (sorcin): enables, IPI with Mlxipl PMID:22338092
- Tbx2 (T-box 2): enables, IPI with Pbx1 (occurs in lung mesenchyme) PMID:33795231
- Tcf3 (transcription factor 3): enables, ISO; ISS
- Tle4 (transducin-like enhancer of split 4): enables, IPI with Zfp703 PMID:21317240
- Tpt1 (tumor protein, translationally-controlled 1): enables, IPI with Pou5f1 PMID:21076177
- Trim6 (tripartite motif-containing 6): enables, IPI with Myc (occurs in embryonic stem cell; occurs in perinuclear region of cytoplasm; occurs in nucleus) PMID:22328504
- Zfp516 (zinc finger protein 516): enables, IPI with UniProtKB:Q9HAZ2 PMID:25578880
- Zfp703 (zinc finger protein 703): enables, IPI with Tle4 PMID:21317240

Genes annotated directly: enables, IEA; ISO (65):
- Bcl2 (B cell leukemia/lymphoma 2)
- Bcl3 (B cell leukemia/lymphoma 3)
- Bcl6 (B cell leukemia/lymphoma 6)
- Bcor (BCL6 interacting corepressor)
- Ccnt1 (cyclin T1)
- Cenpf (centromere protein F)
- Cggbp1 (CGG triplet repeat binding protein 1)
- Cnot7 (CCR4-NOT transcription complex, subunit 7)
- Dazap2 (DAZ associated protein 2)
- Ddx20 (DEAD box helicase 20)
- Dgkq (diacylglycerol kinase, theta)
- E2f1 (E2F transcription factor 1)
- Ebf4 (early B cell factor 4)
- Foxh1 (forkhead box H1)
- Grhl1 (grainyhead like transcription factor 1)
- Grhl2 (grainyhead like transcription factor 2)
- Gtf2b (general transcription factor IIB)
- Hmgb1 (high mobility group box 1)
- Hoxa7 (homeobox A7)
- Hoxc13 (homeobox C13)
- Ints13 (integrator complex subunit 13)
- Kat2b (K(lysine) acetyltransferase 2B)
- Kat5 (K(lysine) acetyltransferase 5)
- Lyar (Ly1 antibody reactive clone)
- Mapk3 (mitogen-activated protein kinase 3)
- Max (Max protein)
- Med1 (mediator complex subunit 1)
- Mettl23 (methyltransferase like 23)
- Mlxipl (MLX interacting protein-like)
- Myocd (myocardin)
- Nek6 (NIMA (never in mitosis gene a)-related expressed kinase 6)
- Nfia (nuclear factor I/A)
- Nfyb (nuclear transcription factor-Y beta)
- Npm1 (nucleophosmin 1)
- Nucks1 (nuclear casein kinase and cyclin-dependent kinase substrate 1)
- Park7 (Parkinson disease (autosomal recessive, early onset) 7)
- Parp10 (poly (ADP-ribose) polymerase family, member 10)
- Pbx2 (pre B cell leukemia homeobox 2)
- Pbxip1 (pre B cell leukemia transcription factor interacting protein 1)
- Psmc5 (protease (prosome, macropain) 26S subunit, ATPase 5)
- Ptma (prothymosin alpha)
- Rbpj (recombination signal binding protein for immunoglobulin kappa J region)
- Rela (Rela proto-oncogene, NFKB subunit)
- Rps3 (ribosomal protein S3)
- Sdr16c5 (short chain dehydrogenase/reductase family 16C, member 5)
- Sirt1 (sirtuin 1)
- Smad3 (SMAD family member 3)
- Smarcd3 (SWI/SNF related BAF chromatin remodeling complex subunit D3)
- Sost (sclerostin)
- Srf (serum response factor)
- Stat5a (signal transducer and activator of transcription 5A)
- Taf12 (TATA-box binding protein associated factor 12)
- Taf7 (TATA-box binding protein associated factor 7)
- Tbp (TATA box binding protein)
- Tfdp1 (transcription factor Dp 1)
- Trp73 (transformation related protein 73)
- Twist1 (twist basic helix-loop-helix transcription factor 1)
- Txlng (taxilin gamma)
- Yap1 (yes-associated protein 1)
- Ywhaz (tyrosine 3-monooxygenase/tryptophan 5-monooxygenase activation protein, zeta polypeptide)
- Yy1 (YY1 transcription factor)
- Zbtb17 (zinc finger and BTB domain containing 17)
- Zbtb49 (zinc finger and BTB domain containing 49)
- Zbtb7a (zinc finger and BTB domain containing 7a)
- Zfp653 (zinc finger protein 653)

Genes annotated directly: enables, ISO (39):
Myc, Eef1d, Noc2l, Bcl11a, Tcp10b, Mef2d, Magea4, Prdm16, Ciita, Dnaja3, Pitx2, Magea9, Dapk3, Vhl, Sry, Taf9, Tdg, Syvn1, Tcp10a, Tle1, Magea5, Magea2, Irx5, Tcp10c, Mavs,
Naaa, Hcfc1, Apbb1, Rfc1, Runx1t1, Ctcf, Zfp473, Kmt2a, Stat5b, Pparg, Kat6a, Tcf12, Hhex, Mef2c

Genes annotated directly: enables, ISS; ISO (4):
- Crebbp (CREB binding protein)
- Flna (filamin, alpha)
- Rbfox2 (RNA binding protein, fox-1 homolog (C. elegans) 2)
- Stat3 (signal transducer and activator of transcription 3)

Genes annotated directly: enables, ISS; IEA; ISO (10):
Chchd2, Cxxc5, Eif4e, Foxc1, Foxo4, Mdfic, Nbn, Nlk, Prdm5, Sirt2

Genes annotated directly: enables, ISO; IEA (10):
- Map3k7 (mitogen-activated protein kinase kinase kinase 7)
- Rad21 (RAD21 cohesin complex component)
- Gata6 (GATA binding protein 6)
- Cebpb (CCAAT/enhancer binding protein beta)
- Gata4 (GATA binding protein 4)
- Sox10 (SRY (sex determining region Y)-box 10)
- Ppara (peroxisome proliferator activated receptor alpha)
- Xpo1 (exportin 1)
- Wfs1 (wolframin ER transmembrane glycoprotein)
- Atf4 (activating transcription factor 4)
